Organism: Homo sapiens
Source: Enrichr library Enrichr Submissions TF-Gene Coocurrence
Set type: genes that most often occur with a transcription factor in gene lists submitted by users
Resource: http://amp.pharm.mssm.edu/Enrichr

Genes (299):
PFN1, SSRP1, DEK, PPA1, ENO1, UQCRC1, RPL6, PSMG1, FASN, NUCLEOLIN, PSMB2, LSM3, HSPA5, CKS2, RPL18, PGK1, HNRNPR, RRM2, GDI2, HSPA4, PSMC1, C1QBP, RPS14, ATP5F1A, PSMB7,
LDHA, SDHB, ACTL6A, LRIG1, HSPH1, EIF5A, HPRT1, RRM1, XRCC5, EIF4A3, MCM2, FKBP4, RUVBL1, CACYBP, PSMD12, DDX5, DDOST, RANBP1, SNRPA1, RPS15A, ERH, XRCC6, ITM2C, SYNCRIP, HDAC2,
BZW2, FARSB, PA2G4, PSMB6, UQCRC2, EEF2, ILF2, HSPD1, SNRPD2, CNBP, TPI1, PSMD14, YBX1, MIF, MAD2L1, ATP5PO, EIF3G, CDK4, KARS1, RPL10A, EIF3E, HOOK1, TCP1, COX5A, SRSF7,
STRAP, HNRNPH1, STIP1, NME1, ACLY, HSP90AB1, GLO1, VDAC1, ACTB, GARS1, PTGES3, PRC1, MCM3, HNRNPAB, PSMD11, PGAM1, CCT3, KPNB1, TFRC, SRSF2, HSP90AA1, PARK7, STMN1, PRMT1, TUBB4B,
RUVBL2, EIF4A2, CCNB1, PSMA2, RPL3, EIF2S1, HNRNPM, PSMB5, CHCHD2, PRDX3, SOAT2, TMPO, RPL19, GAPDH, LMNB1, TRA2B, YWHAE, PABPC1, MRPL3, HNRNPD, HNRNPA1, RPL12, KPNA2, TUBA1C, PSMD2,
DDX39A, SLC25A5, GTPBP4, HNRNPA2B1, SOD1, SNRPD1, YWHAZ, PSMC3, HNRNPC, PKM, PSMA3, EEF1A1, NPM1, HINT1, MCM4, PTMA, MRPS7, HMGB2, YWHAH, PSMB1, YWHAB, CLTC, SUB1, MDH1, SRSF1,
MRPS12, RACK1, PHB2, EIF3D, SFPQ, RPL7A, ODC1, HSPA9, MCM6, TUBA1A, SNRPB, MTHFD1, CCT6A, PSMD6, CALM1, RPS3, EBNA1BP2, CYC1, LDHB, COPS5, PITRM1, NOP56, CSE1L, EIF5, CFL1,
ABCE1, ADSL, RPL4, COPS6, SET, RBBP7, EIF2S2, PSMA5, ATP5F1C, RPS5, PSMB3, TUBA1B, VDAC3, UBC, MCM7, AURKB, CYCS, TRAF3, NARS1, COPS4, EIF1, CTDSP2, PTBP1, VDAC2, CDK1,
MRPL41, TRIM28, VIM, H2AZ1, RPS11, DDR2, SLC25A3, EIF3A, PCNA, CSTB, NDUFAB1, PSMA1, RFC4, CCT4, RPL8, IPO5, PRDX1, PSMB4, RPL5, IARS1, CKS1B, HNRNPK, RPL35, DYNLL1, RPL13A,
ATP2A2, NOP58, RPLP0, HAT1, PSMD8, PCBP1, HSPA8, ATP5PB, EIF3L, UBA2, ETF1, RAN, RPS2, SMC4, EIF3I, PARP1, ANXA2, PHB1, DNMT1, PAICS, SERBP1, DHX15, GPI, BHLHE40, NASP,
PRPF19, CTPS1, GLRX3, PSMA6, CCT2, HSP90B1, NAP1L1, LGALS1, ALDOA, PPIA, EIF4A1, HMGB1, PSMC2, POLR1B, SNRPD3, PRNP, RPS24, PPP2CA, ATP5F1B, GMNN, YWHAQ, SRSF3, IMPDH2, PSMD1, CCT7,
UBE2N, COXFA4, MDH2, DNAJA1, VCP, FEN1, PSMC5, SAE1, TUBB, EPRS1, PSMA7, DDX21, SNRPF, PSMD7, DDX1, HSPE1, TOP2A, EIF4G2, CCT5, CCT8, PSMA4, ACTG1, NCOA3, PSMC6

Set: COPS3
